seborrheic dermatitis
Caenorhabditis elegans, Alliance of Genome Resources disease annotations

A dermatitis that is an inflammatory skin condition resulting in flaky, white to yellowish scales on oily areas such as the scalp or inside the ear, which is caused due to a combination of an over production of skin oil and irritation from a yeast Malassezia furfur. The symptoms include itching, skin lesions and scales, redness, plaques and hair loss.

Identifier: DOID:8741
Synonyms: Dermatitis Seborrheica; Seborrhea; Seborrheic Dermatitides; Seborrhoeic dermatitis; Seborrhoeic eczema; skin seborrheic
Parent terms: is a dermatitis; is a Eczematous Skin Diseases; is a Papulosquamous Skin Diseases; is a sebaceous gland disease
Evidence codes: IEA electronic annotation

Associated genes (3):
- ctl-1 (Catalase-2): marker via orthology, IEA based on CAT (Hsa)
- ctl-3 (Catalase): marker via orthology, IEA based on CAT (Hsa)
- ctl-2 (Peroxisomal catalase 1): marker via orthology, IEA based on CAT (Hsa)
